microRNA set: Atxn1
Species: Mus musculus
Database: miEAA, miRTarBase mature

microRNAs (19):
mmu-miR-124-3p, mmu-miR-466i-5p, mmu-miR-466n-5p, mmu-miR-592-5p, mmu-miR-669n, mmu-miR-5101, mmu-miR-129-5p, mmu-miR-684, mmu-miR-466k, mmu-miR-101b-3p, mmu-miR-362-3p, mmu-miR-19a-3p, mmu-miR-466i-3p, mmu-miR-101a-3p, mmu-miR-466l-5p, mmu-miR-466d-5p, mmu-miR-491-5p, mmu-miR-329-3p, mmu-miR-130a-3p
